early-onset vitamin B6-dependent epilepsy 1
Homo sapiens, Alliance of Genome Resources disease annotations

A pyridoxine-dependent epilepsy that has material basis in homozygous or compound heterozygous mutation in the PLPBP gene on chromosome 8p11.23.

Identifier: DOID:0080769
Synonyms: EPEO1; EPILEPSY, EARLY-ONSET, 1, VITAMIN B6-DEPENDENT; EPVB6D; PDE-PLPBP; PLPBP-RELATED CONDITION
Parent terms: is a pyridoxine-dependent epilepsy
Evidence codes: IAGP association of genotype and phenotype; IEA electronic annotation

Associated genes (1):
- PLPBP (pyridoxal phosphate binding protein): implicated, IAGP | implicated via orthology, IEA based on YBL036C (Sce), plpbp (Dre)
